Organism: Homo sapiens
Source: miEAA, miRTarBase mature

microRNAs (10):
- hsa-miR-3688-3p
- hsa-miR-2681-3p
- hsa-miR-605-5p
- hsa-miR-6791-5p
- hsa-miR-7152-3p
- hsa-miR-27b-3p
- hsa-miR-5093
- hsa-miR-490-5p
- hsa-miR-4308
- hsa-miR-4292

microRNA set: CX3CL1
